Organism: Homo sapiens
Source: Enrichr library GO Biological Process 2026
Set type: genes annotated to a Gene Ontology biological process
Resource: http://www.geneontology.org/

Genes (13):
AIF1, ANGPT2, CORO1B, DUSP3, ELANE, HRG, NOTCH1, PTPN2, ROBO1, ROBO2, SEMA5A, SLIT2, THBS1

Set: Negative Regulation of Chemotaxis (GO:0050922)
